# Pancreatic cancer

Organism: Rattus norvegicus
Source: miEAA, KEGG mature

microRNAs (33):
rno-miR-129-5p, rno-miR-106b-5p, rno-miR-150-5p, rno-miR-30c-1-3p, rno-miR-133a-3p, rno-miR-26b-5p, rno-miR-9a-5p, rno-miR-30c-5p, rno-miR-30b-5p, rno-miR-200a-3p, rno-miR-338-3p, rno-miR-384-5p, rno-miR-322-5p, rno-miR-124-3p, rno-miR-199a-5p, rno-miR-21-5p, rno-miR-93-5p, rno-miR-17-5p, rno-let-7a-5p, rno-miR-16-5p, rno-miR-146a-5p, rno-miR-34a-5p, rno-miR-1-3p, rno-miR-203a-3p, rno-miR-181a-5p,
rno-miR-350, rno-miR-29a-3p, rno-miR-30a-5p, rno-miR-29b-3p, rno-miR-98-5p, rno-miR-363-3p, rno-miR-499-5p, rno-miR-290
